Organism: Homo sapiens
Source: Orphanet rare diseases and associated genes

Associated genes (2):
- TNFRSF11B (TNF receptor superfamily member 11b): candidate gene tested, (not yet assessed) PMID:29578045
- ANKH (ANKH inorganic pyrophosphate transport regulator): disease-causing germline mutation(s), PMID:21102543

Disease: Familial calcium pyrophosphate deposition
A rare inherited rheumatologic disease which causes calcification of articular fibrocartilage or hyaline cartilage, a process termed chondrocalcinosis (CC). It often associates with acute synovitis and osteoarthritis (OA).
Identifier: ORPHA:1416
Parent terms: is a Primary bone dysplasia with defective bone mineralization; is a Rare genetic systemic or rheumatologic disease; is a Rare rheumatologic disease
